Organism: Mus musculus
Source: Mouse Genome Informatics, Mammalian Phenotype annotations of single-gene genotypes

Genes whose perturbation gives this phenotype (137):
- Lrrc25 (leucine rich repeat containing 25): Lrrc25<em1Cya>/Lrrc25<em1Cya> PMID:30340835
- Myoz2 (myozenin 2): Myoz2<tm1Eno>/Myoz2<tm1Eno> PMID:15543153
- Bicral (BRD4 interacting chromatin remodeling complex associated protein like): Bicral<Gt(M019E03)Wrst>/Bicral<Gt(M019E03)Wrst>
- Rassf1 (Ras association (RalGDS/AF-6) domain family member 1): Rassf1<tm1.2Brd>/Rassf1<tm1.2Brd> PMID:20890045
- Slc22a5 (solute carrier family 22 (organic cation transporter), member 5): Slc22a5<jvs>/Slc22a5<jvs> PMID:8325377
- Mir503hg (Mir503, Mir351, and Mir322 host gene): Mir503hg<em1Jina>/Mir503hg<em1Jina> PMID:36929003
- Slc4a1 (solute carrier family 4 (anion exchanger), member 1): Slc4a1<tm1Llp>/Slc4a1<tm1Llp> PMID:17056673
- Slc2a4 (solute carrier family 2 (facilitated glucose transporter), member 4): Slc2a4<tm1Mch>/Slc2a4<tm1Mch> PMID:7675081; Slc2a4<tm1Mch>/Slc2a4<tm1Mch> PMID:11788366; Slc2a4<tm1Mch>/Slc2a4<+> PMID:9334720; 1 more
- Atp2a2: Atp2a2<tm1Ges>/Atp2a2<+> PMID:14630633; Atp2a2<tm1Fwuy>/Atp2a2<tm1Fwuy> PMID:11679415
- Cav1 (caveolin 1, caveolae protein): Cav1<tm1Mls>/Cav1<tm1Mls> PMID:14690422
- Ptger1 (prostaglandin E receptor 1 (subtype EP1)): Ptger1<tm1Matb>/Ptger1<tm1Matb> PMID:17710229
- Mrps34 (mitochondrial ribosomal protein S34): Mrps34<m1Anu>/Mrps34<m1Anu> PMID:25816300
- Apoe (apolipoprotein E): Apoe<tm1Unc>/Apoe<tm1Unc> PMID:11045969
- Aifm1 (apoptosis-inducing factor, mitochondrion-associated 1): Aifm1<Hq>/Aifm1<Hq> PMID:15933268; Aifm1<Hq>/Y PMID:15933268
- Fxyd1 (FXYD domain-containing ion transport regulator 1): Fxyd1<tm1Atck>/Fxyd1<tm1Atck> PMID:15563542
- Nek6 (NIMA (never in mitosis gene a)-related expressed kinase 6): Nek6<tm1Dgen>/Nek6<tm1Dgen> PMID:24763737
- Dsc2 (desmocollin 2): Dsc2<tm1.2Leu>/Dsc2<tm1.2Leu>
- b2b2696Clo: b2b2696Clo/b2b2696Clo
- Kcnj8 (potassium inwardly-rectifying channel, subfamily J, member 8): Kcnj8<em1Nich>/Kcnj8<+> PMID:30089727
- Fhl2 (four and a half LIM domains 2): Fhl2<tm2Wlm>/Fhl2<tm2Wlm> PMID:11390345; Fhl2<tm1Chen>/Fhl2<+> PMID:23271052
- Cmtm3 (CKLF-like MARVEL transmembrane domain containing 3): Cmtm3<em1Wlh>/Cmtm3<em1Wlh> PMID:37229825
- Ptpn11 (protein tyrosine phosphatase, non-receptor type 11): Ptpn11<tm4.2Bgn>/Ptpn11<+> PMID:21339643; Ptpn11<tm1.1Ics>/Ptpn11<+> PMID:25288766
- Casq2 (calsequestrin 2): Casq2<tm1Jse>/Casq2<tm1Jse> PMID:17607358; Casq2<tm2Jse>/Casq2<tm2Jse> PMID:17607358
- Trim63 (tripartite motif-containing 63): Trim63<tm1Slbt>/Trim63<tm1Slbt> PMID:18157088; Trim63<tm1Glas>/Trim63<tm1Glas> PMID:17272810
- Vdr (vitamin D (1,25-dihydroxyvitamin D3) receptor): Vdr<tm1Mbd>/Vdr<tm1Mbd> PMID:17275288
- Mybpc3: Mybpc3<tm1Rmos>/Mybpc3<tm1Rmos> PMID:11909824; Mybpc3<tm1Lcrr>/Mybpc3<tm1Lcrr> PMID:16380103
- Ank1 (ankyrin 1, erythroid): Ank1<nb>/Ank1<nb>; Ank1<nb>/Ank1<nb> PMID:6763106
- Lamp2 (lysosomal-associated membrane protein 2): Lamp2<tm1.2Ces>/Y PMID:34459252
- Inpp5f (inositol polyphosphate-5-phosphatase F): Inpp5f<Gt(XL571)Byg>/Inpp5f<Gt(XL571)Byg> PMID:19875726
- Synm (synemin, intermediate filament protein): Synm<tm1.1(KOMP)Vlcg>/Synm<tm1.1(KOMP)Vlcg> PMID:29247678
- Lama4 (laminin, alpha 4): Lama4<tm1Ktry>/Lama4<tm1Ktry> PMID:16204254
- Grk5 (G protein-coupled receptor kinase 5): Grk5<tm1Rjl>/Grk5<tm1Rjl> PMID:22859683
- Kcnq1 (potassium voltage-gated channel, subfamily Q, member 1): Kcnq1<tm1Kpfe>/Kcnq1<tm1Kpfe> PMID:11226272
- Npr1 (natriuretic peptide receptor 1): Npr1<tm1Mae>/Npr1<tm1Mae> PMID:9405681; Npr1<tm1Mae>/Npr1<tm1Mae> PMID:12124219; Npr1<tm1.1Rsha>/Npr1<tm1.1Rsha> PMID:23464624; 1 more
- Fbn1 (fibrillin 1): Fbn1<Tsk>/Fbn1<+> PMID:8723723
- Clxn (calaxin): Clxn<tm1.1Osb>/Clxn<tm1.1Osb> PMID:31240264
- Gja1 (gap junction protein, alpha 1): Gja1<tm3(Gja5)Kwi>/Gja1<tm3(Gja5)Kwi> PMID:10996788
- Morf4l1 (mortality factor 4 like 1): Morf4l1<tm1Kto>/Morf4l1<tm1Kto> PMID:15798182
- vsd: vsd/vsd PMID:15548583
- b2b811.2Clo: b2b811.2Clo/b2b811.2Clo
- Hbb (hemoglobin beta chain complex): Hbb<d4>/Hbb<d4> PMID:3839762
- Lrrc10 (leucine rich repeat containing 10): Lrrc10<tm1Sgt>/Lrrc10<tm1Sgt> PMID:23236519
- Vgll4 (vestigial like family member 4): Vgll4<tm1b(EUCOMM)Hmgu>/Vgll4<tm1b(EUCOMM)Hmgu> PMID:30789911
- Egfr (epidermal growth factor receptor): Egfr<tm2(EGFR)Wag>/Egfr<tm2(EGFR)Wag> PMID:12925580
- b2b2696.1Clo: b2b2696.1Clo/b2b2696.1Clo
- Cacna1c (calcium channel, voltage-dependent, L type, alpha 1C subunit): Cacna1c<tm1Itl>/Cacna1c<tm1Itl> PMID:21216955; Cacna1c<tm1.1Wac>/Cacna1c<tm1.1Wac> PMID:24218620; Cacna1c<tm2.1Wac>/Cacna1c<tm2.1Wac> PMID:25368181
- Nos3 (nitric oxide synthase 3, endothelial cell): Nos3<tm1Unc>/Nos3<tm1Unc> PMID:15841206; Nos3<tm1Unc>/Nos3<tm1Unc> PMID:15350840
- Esr2 (estrogen receptor 2 (beta)): Esr2<tm1Unc>/Esr2<tm1Unc> PMID:15375213
- b2b2012.2Clo: b2b2012.2Clo/b2b2012.2Clo
- Ccdc134 (coiled-coil domain containing 134): Ccdc134<tm1.2Jhua>/Ccdc134<tm1.2Jhua> PMID:29115376
- Hdac5 (histone deacetylase 5): Hdac5<tm1Eno>/Hdac5<tm1Eno> PMID:15367668
- Cnot3 (CCR4-NOT transcription complex, subunit 3): Cnot3<tm1Pngr>/Cnot3<+> PMID:20371351
- Myzap (myocardial zonula adherens protein): Myzap<tm1Norf>/Myzap<tm1Norf> PMID:26719331
- Smtn (smoothelin): Smtn<tm2Gve>/Smtn<tm2Gve> PMID:18678771
- Hdac9 (histone deacetylase 9): Hdac9<tm1Eno>/Hdac9<tm1Eno> PMID:12202037
- Csrp3 (cysteine and glycine-rich protein 3): Csrp3<tm1Crni>/Csrp3<tm1Crni> PMID:9039266
- Lmna (lamin A): Lmna<tm2.1Gbon>/Lmna<+> PMID:23575224
- Alpk3 (alpha-kinase 3): Alpk3<Gt(OST149512)Lex>/Alpk3<Gt(OST149512)Lex> PMID:21441111
- Pcdha9 (protocadherin alpha 9): Pcdha9<b2b635.1Clo>/Pcdha9<b2b635.1Clo> PMID:28530678
- Trappc10 (trafficking protein particle complex 10): Trappc10<b2b2613Clo>/Trappc10<b2b2613Clo>
- Xirp1 (xin actin-binding repeat containing 1): Xirp1<tm1Jl>/Xirp1<tm1Jl> PMID:16708114; Xirp1<tm1Jl>/Xirp1<+> PMID:17766470
- Fbxw5 (F-box and WD-40 domain protein 5): Fbxw5<em1Syli>/Fbxw5<em1Syli> PMID:32971071
- Spta1 (spectrin alpha, erythrocytic 1): Spta1<sph-ha>/Spta1<sph-ha>; Spta1<sph-ha>/Spta1<sph-ha> PMID:6763106; Spta1<sph>/Spta1<sph> PMID:6763106
- Adamts6 (ADAM metallopeptidase with thrombospondin type 1 motif 6): Adamts6<b2b2966.2Clo>/Adamts6<b2b2966.2Clo>
- Adipoq (adiponectin, C1Q and collagen domain containing): Adipoq<tm1Ish>/Adipoq<tm1Ish> PMID:15907819
- Ncf1 (neutrophil cytosolic factor 1): Ncf1<tm1Shl>/Ncf1<tm1Shl> PMID:17332431
- Ryr2: Ryr2<tm2.1Msnr>/Ryr2<tm2.1Msnr> PMID:23666671
- Tbc1d25 (TBC1 domain family, member 25): Tbc1d25<Gt(IST10205D5)Tigm>/Y PMID:32210723
- Fabp3 (fatty acid binding protein 3, muscle and heart): Fabp3<tm1Bin>/Fabp3<tm1Bin> PMID:10224224
- Sptb (spectrin beta, erythrocytic): Sptb<ja>/Sptb<ja> PMID:6763106
- Hspb8 (heat shock protein family B (small) member 8): Hspb8<tm1.1Depr>/Hspb8<tm1.1Depr> PMID:21747053
- Fkbp1b (FK506 binding protein 1b): Fkbp1b<tm1Syf>/Fkbp1b<tm1Syf> PMID:11907581
- Scnn1b (sodium channel, nonvoltage-gated 1 beta): Scnn1b<tm1.1Ipt>/Scnn1b<tm1.1Ipt> PMID:10589691
- Klf3 (Kruppel-like transcription factor 3 (basic)): Klf3<m1Cmhd>/Klf3<+> PMID:23874215
- Atpaf1 (ATP synthase mitochondrial F1 complex assembly factor 1): Atpaf1<em1Cya>/Atpaf1<em1Cya> PMID:34375736
- Corin (corin, serine peptidase): Corin<tm1Qwu>/Corin<tm1Qwu> PMID:15637153
- Slc25a4 (solute carrier family 25 (mitochondrial carrier, adenine nucleotide translocator), member 4): Slc25a4<tm2Dwa>/Slc25a4<tm2Dwa> PMID:9207786
- Hbegf (heparin-binding EGF-like growth factor): Hbegf<tm3Mek>/Hbegf<+> PMID:14597776
- Slc7a7 (solute carrier family 7 (cationic amino acid transporter, y+ system), member 7): Slc7a7<em1(IMPC)Bay>/Slc7a7<em1(IMPC)Bay> PMID:32504080
- Cd36 (CD36 molecule): Cd36<tm1Mfe>/Cd36<tm1Mfe> PMID:12746501
- Raf1 (Raf1 proto-oncogene, serine/threonine kinase): Raf1<tm1.1Bgn>/Raf1<+> PMID:21339642; Raf1<tm2.1Ara>/Raf1<tm2.1Ara> PMID:22826437
- Mtus1 (mitochondrial tumor suppressor 1): Mtus1<Gt(RRA048)Byg>/Mtus1<Gt(RRA048)Byg> PMID:22200760
- Taco1 (translational activator of mitochondrially encoded cytochrome c oxidase I): Taco1<m1Anu>/Taco1<m1Anu> PMID:27319982
- Aldh2 (aldehyde dehydrogenase 2, mitochondrial): Aldh2<tm1Dmro>/Aldh2<+> PMID:29677191
- Dnaaf4 (dynein axonemal assembly factor 4): Dnaaf4<b2b811.1Clo>/Dnaaf4<b2b811.1Clo>; b2b811Clo/b2b811Clo
- Fubp1 (far upstream element (FUSE) binding protein 1): Fubp1<tm1.1Dlev>/Fubp1<tm1.1Dlev> PMID:26774856
- Cav3 (caveolin 3): Cav3<tm1Mls>/Cav3<tm1Mls> PMID:12138167
- Trim55 (tripartite motif-containing 55): Trim55<tm1Slbt>/Trim55<tm1Slbt> PMID:18157088
- Thbs4 (thrombospondin 4): Thbs4<tm1Dgen>/Thbs4<tm1Dgen> PMID:22362893
- Klf5 (Kruppel-like transcription factor 5): Klf5<tm1Rng>/Klf5<+> PMID:20038803
- Cdk5rap1 (CDK5 regulatory subunit associated protein 1): Cdk5rap1<tm1.2Tomik>/Cdk5rap1<tm1.2Tomik> PMID:25738458
- Pfkm (phosphofructokinase, muscle): Pfkm<tm1Fbos>/Pfkm<tm1Fbos> PMID:19696889
- Sirt7 (sirtuin 7): Sirt7<tm1Evbo>/Sirt7<tm1Evbo> PMID:18239138
- Smarcad1 (SNF2 related chromatin remodeling ATPase with DExD box 1): Smarcad1<tm1Gos>/Smarcad1<tm1Gos> PMID:10415348
- Tcap (titin-cap): Tcap<tm1Rnk>/Tcap<tm1Rnk> PMID:21799151
- Eln (elastin): Eln<tm1Dyl>/Eln<+> PMID:14597767
- Ntf3 (neurotrophin 3): Ntf3<tm1Par>/Ntf3<tm1Par> PMID:8841198
- Cryab (crystallin, alpha B): Cryab<em1Mtc>/Cryab<em1Mtc> PMID:37435054
- Nox4 (NADPH oxidase 4): Nox4<tm1.1Ams>/Nox4<tm1.1Ams> PMID:20921387
- Itgb3 (integrin beta 3): Itgb3<tm1Hyn>/Itgb3<tm1Hyn> PMID:17184791; Itgb3<tm1Hyn>/Itgb3<+> PMID:17184791
- Nfatc1 (nuclear factor of activated T cells, cytoplasmic, calcineurin dependent 1): Nfatc1<tm1Mak>/Nfatc1<tm1Mak> PMID:9515963
- Pnpla2 (patatin-like phospholipase domain containing 2): Pnpla2<tm1Rze>/Pnpla2<tm1Rze> PMID:21857651
- Ttn (titin): Ttn<tm2.1Mgot>/Ttn<tm2.1Mgot> PMID:19679835; Ttn<tm1.1Hgra>/Ttn<tm1.1Hgra> PMID:23709671
- Trim54 (tripartite motif-containing 54): Trim54<tm1Eno>/Trim54<tm1Eno> PMID:17360532
- Gucy2c (guanylate cyclase 2c): Gucy2c<tm1Gar>/Gucy2c<tm1Gar> PMID:21865642
- Ptcd1 (pentatricopeptide repeat domain 1): Ptcd1<tm1(KOMP)Vlcg>/Ptcd1<+> PMID:28835921
- Mb (myoglobin): Mb<tm1Wlm>/Mb<tm1Wlm> PMID:11304494
- Des (desmin): Des<tm1Cap>/Des<tm1Cap> PMID:10591032; Des<tm1Cap>/Des<tm1Cap> PMID:14715896
- Fnip1 (folliculin interacting protein 1): Fnip1<m1Btlr>/Fnip1<m1Btlr> PMID:27303042
- Zfp418 (zinc finger protein 418): Zfp418<em#Juli>/Zfp418<em#Juli> PMID:29065170
- Mapk3 (mitogen-activated protein kinase 3): Mapk3<tm1Gpg>/Mapk3<tm1Gpg> PMID:17709754
- Cybb (cytochrome b-245, beta polypeptide): Cybb<tm1Din>/Y PMID:14551238
- b2b2012Clo: b2b2012Clo/b2b2012Clo
- Mapk1 (mitogen-activated protein kinase 1): Mapk1<tm1Melo>/Mapk1<+> PMID:17709754
- Hmga1 (high mobility group AT-hook 1): Hmga1<tm1Afus>/Hmga1<tm1Afus> PMID:16510570; Hmga1<tm1Afus>/Hmga1<+> PMID:16510570
- Lztr1 (leucine-zipper-like transcriptional regulator, 1): Lztr1<tm1a(EUCOMM)Wtsi>/Lztr1<+> PMID:30442762; Lztr1<em1Tumg>/Lztr1<+> PMID:39352760; Lztr1<em2Tumg>/Lztr1<+> PMID:39352760
- Acan (aggrecan): Acan<b2b183Clo>/Acan<b2b183Clo>
- Dsg2 (desmoglein 2): Dsg2<em1Spin>/Dsg2<em1Spin> PMID:36268721
- Myh10 (myosin, heavy polypeptide 10, non-muscle): Myh10<tm1Rsad>/Myh10<tm1Rsad> PMID:12893741; Myh10<tm1Rsad>/Myh10<tm2Rsad> PMID:12893741; Myh10<tm6(Myh9/GFP)Rsad>/Myh10<tm6(Myh9/GFP)Rsad> PMID:17519229
- 3425401B19Rik (RIKEN cDNA 3425401B19 gene): 3425401B19Rik<em1Liyu>/3425401B19Rik<em1Liyu> PMID:38950288
- Sod2 (superoxide dismutase 2, mitochondrial): Sod2<tm1Cje>/Sod2<tm1Cje> PMID:7493016; Sod2<tm1Cje>/Sod2<tm1Cje> PMID:11677043
- Xirp2 (xin actin-binding repeat containing 2): Xirp2<tm1Itl>/Xirp2<tm1Itl> PMID:20093629
- Hprt1 (hypoxanthine phosphoribosyltransferase 1): Hprt1<tm1Dhm>/Y PMID:16461894; Hprt1<tm1Dhm>/Hprt1<tm1Dhm> PMID:16461894
- Trp53 (transformation related protein 53): Trp53<tm1Tyj>/Trp53<tm1Tyj> PMID:17334357; Trp53<tm1.1Tldo>/Trp53<+> PMID:23770245; Trp53<tm1.1Tldo>/Trp53<tm1.1Tldo> PMID:23770245
- Myh6: Myh6<tm1Jse>/Myh6<+> PMID:16332958; Myh6<tm2Jse>/Myh6<tm2Jse> PMID:24829265; Myh6<tm2Jse>/Myh6<+> PMID:24829265; 4 more
- Rreb1 (ras responsive element binding protein 1): Rreb1<em1Rtpl>/Rreb1<+> PMID:32938917
- Amn (amnionless): Amn<b2b2259Clo>/Amn<b2b2259Clo>
- Abcc9 (ATP-binding cassette, sub-family C member 9): Abcc9<em1Nich>/Abcc9<+> PMID:30089727; Abcc9<em1Nich>/Abcc9<em1Nich> PMID:30089727
- Xlch: Xlch/? PMID:18424640; Xlch/Xlch<+> PMID:18424640
- Adm (adrenomedullin): Adm<tm1Hku>/Adm<+> PMID:14620929
- Hopx (HOP homeobox): Hopx<tm1Eno>/Hopx<tm1Eno> PMID:12297046
- b2b2815Clo: b2b2815Clo/b2b2815Clo
- Pla2g4a (phospholipase A2, group IVA (cytosolic, calcium-dependent)): Pla2g4a<tm1Jvb>/Pla2g4a<tm1Jvb> PMID:12808451
- Timp3 (tissue inhibitor of metalloproteinase 3): Timp3<tm1Rkho>/Timp3<tm1Rkho> PMID:16037568; Timp3<tm1Rkho>/Timp3<tm1Rkho> PMID:15262835
- Ace2 (angiotensin converting enzyme 2): Ace2<tm1Pngr>/Y PMID:17499227
- Nfatc4 (nuclear factor of activated T cells, cytoplasmic, calcineurin dependent 4): Nfatc4<tm1Jmk>/Nfatc4<tm1Jmk> PMID:12370307
- Terc (telomerase RNA component): Terc<tm1Rdp>/Terc<tm1Rdp> PMID:12505991

Further genes annotated to more specific terms (99):
Vegfb, Slit3, b2b1117.2Clo, Tal1, Ier3, b2b1723Clo, Lepr, Ctsl, b2b1200.2Clo, Adam19, b2b1639Clo, b2b2738Clo, Tnnc1, Bmp4, Ap2b1, b2b2153Clo, b2b1117Clo, Pdgfa, b2b904.2Clo, Gla, b2b1200Clo, Dnah11, b2b827Clo, b2b370Clo, Lox,
Nos1, b2b2110Clo, Mus81, Col1a1, b2b1714Clo, Pkd1, b2b842Clo, Ndst1, Dusp14, Chga, b2b1594Clo, Arb2a, Hey2, b2b2187Clo, Mylk3, b2b2696.2Clo, Nppa, Erg, Slc6a4, Robo1, b2b383Clo, Ins2, b2b1511Clo, Slc8a1, b2b1879Clo,
b2b1163Clo, Irx4, b2b227.2Clo, Aplnr, b2b2153.2Clo, Lep, b2b999Clo, Dnah5, b2b2153.1Clo, Platr4, Gaa, b2b2059Clo, Vav3, Hoxa1, Gucy1a1, Klf15, b2b2140Clo, Plat, b2b904Clo, Chrd, b2b227Clo, Pepd, b2b2187.2Clo, Adora2a, Sirt1,
Vav2, b2b918Clo, Abca1, b2b1511.2Clo, Mapk7, Hras, b2b913Clo, Ckmt2, Vip, Atp13a3, b2b2110.2Clo, Asxl3, b2b1163.2Clo, b2b2362Clo, b2b2362.2Clo, Lrp2, Foxj1, Sos1, Sod3, Sema3a, Ada, Phc1, Ltbp4, 1700021F13Rik

Phenotype: cardiac hypertrophy
an increase in size of the cardiac tissue, not due to increased cell number
Identifier: MP:0001625
Parent terms: is a enlarged heart
Child terms with annotated genes: heart right ventricle hypertrophy (78); heart left ventricle hypertrophy (100); myocardium hypertrophy (10)
